calcium ion binding (GO:0005509)
Rattus norvegicus, miEAA, GO Annotations indirect mature

microRNAs (23):
rno-let-7a-5p, rno-miR-1-3p, rno-miR-124-3p, rno-miR-133a-5p, rno-miR-135b-5p, rno-miR-17-5p, rno-miR-181a-5p, rno-miR-181d-3p, rno-miR-218a-5p, rno-miR-25-3p, rno-miR-290, rno-miR-292-5p, rno-miR-30a-5p, rno-miR-30e-5p, rno-miR-322-5p, rno-miR-34a-5p, rno-miR-374-5p, rno-miR-378a-3p, rno-miR-378a-5p, rno-miR-494-3p, rno-miR-499-5p, rno-miR-92a-3p, rno-miR-9a-5p
